Organism: Homo sapiens
Source: ChEA3 tissue library, upper GI
Content: genes co-expressed with the factor in samples of this tissue

Co-expressed genes (300):
RP11-77K12.1, AC129492.1, RP11-382N13.3, ALG1L8P, SLC6A7, GAL3ST2, ELOA2, GRIN1, RP11-47A17.2, URAD, NXPE1, RP11-434H6.2, AC024060.1, SPMAP2L, TMEM72, ZNF965P, FOXE3, RXFP4, MUC2, RP11-578F21.6, SRD5A3P1, RP11-697N18.2, HOXA11, NXPE4, KB-1247B1.1,
PCDH8P1, ATOH1, HIRAP1, GSG1L, KCNA6, CCDC92B, RP5-1061H20.3, SDHDP2, NEU4, RPS3P2, RBMXL3, DGKZP1, PRB1, AC104073.1, GPT, PVRIG2P, DUSP8P2, BCRP8, AC017028.1, UGT1A13P, CHAT, WNK2, CEACAM16, RP11-241M13.2, SOWAHA,
CDC42EP3P1, CTC-344H19.6, TMEM238, KIR3DS1, GP9, CHCHD4P4, RP5-998G20.1, AC005838.2, RP11-212F11.1, FKBP1AP2, FAM47A, H3-4, TRBV29OR9-2, YR211F11.2, PCK1, RP11-148O7.2, DDI1, RP11-95J11.1, DADB-127H9.10, ZNF511-PRAP1, ITIH3, RP11-43P8.2, CA7, CDX1, RP11-15J10.9,
MYL6BP1, RP11-7G12.2, WFDC6, AC018867.1, RP11-451H23.1, RP11-328P23.3, ANGPTL8, CDX2, DISP2, SP8, RP11-641C17.1, RP11-613E4.4, RP11-560G2.2, AC092384.1, PROB1, AGGF1P6, NRSN1, DGKQ, MTCO3P9, AC096649.1, CTB-25J19.1, SLC32A1, REPS2, RETNLB, RP11-172C16.5,
AIFM3, RP11-141C7.3, KLK15, FCGBP, OAZ2, KCNJ9, CTD-3222D19.2, RP11-62C3.10, CCDC87, C17orf100, HAND1, HTATSF1P2, YTHDF1P1, EPPK1, RP11-440E5.1, STUM, AMN, CTAGE14P, SPACA4, RAB19, UBE2FP1, OMP, MYO7B, RP11-823P9.3, TYRO3P,
RP11-172C16.4, RP11-343B22.2, RP11-407N17.2, CES3, PHGR1, AJM1, TUBAL3, DUX4L9, RP11-12J10.3, RP11-80H5.5, RP11-795J1.2, MYO1D, LETM1P2, ZIC3, EIF4HP2, THEM6, NRARP, USP35, LGALS4, NPY4R, RP4-659I19.1, RP11-255H23.5, RP11-349G13.3, OR2A13P, LEFTY1,
ARHGEF10L, ACSS2, HOXC12, H2AZP6, RP11-807H22.6, PTGDR, RP11-346C16.2, RP11-110J1.2, CDHR1, AGGF1P2, UGT1A9, RABL6, LLGL2, CC2D1A, PPP2R2DP1, CDSN, EFNA2, TFAP2E, ZFHX3, RPL35AP30, ATF4P3, ANKRD30BL, RNF113B, HMGA1P2, ABR,
SATB2, CRACR2B, SKOR2, RP4-800G7.3, SNRNP70, SBF1P1, ABCG8, RP11-443P15.2, CAPN15, PCNAP1, RP11-497H16.5, TPM3P7, PADI2, GPR75-ASB3, GUSBP8, RP11-1007J8.1, GAPDHP27, MYH14, PRELID1P3, CLDN3, KCNV2, BICDL2, LA16C-360H6.2, NEURL1, HSD11B2,
CTD-2012J19.1, MYO9B, NOTCH1, SH3GL1P2, CYP26C1, AC114812.5, RP11-314N13.10, TRPM4, AC024937.4, GULOP, MPST, RP11-357K9.2, TNRC18, PRR5L, ANO7, RP11-780M14.1, RP11-354B3.1, NUTM2G, CCNJP2, HNRNPUL2-BSCL2, DTX2P1, CTD-2547E10.3, RP11-379I19.2, RP11-678G14.5, MICAL3,
SLC25A6P3, RP11-476C8.2, NXPE2, RP11-208G20.3, TOR4A, ATP2A3, SLC34A3, TRAJ33, ITPKA, MAB21L2, NAPRT, AC133644.3, IL17RE, AC009299.5, RP11-424M22.1, BEST2, RP11-178C3.8, CTD-2266L18.1, LDHD, LRRC26, RP11-49C9.2, ENTPD8, MS4A12, CEP170B, FBXL8,
SPIRE2, FRMPD2B, KLK4, HOXA10, KRT19P6, ZZEF1, ZNRF2, VPS51, BUB1P1, HR, RP11-169D4.4, RP11-181D18.4, TRIM11, RP11-5A19.5, NHERF4, AC093162.5, REXO1, CHP2, ABCA2, RP1-4G17.5, CLUH, ACADS, RP11-525G12.1, KIFC2, INTS1,
ARHGEF16, CTC-398G3.6, LONRF3, BAIAP2L2, TEP1, NR5A2, ZBTB7A, TEKTIP1, ZG16, CROCC, BTF3P12, RP11-334A14.2, TRIM15, MBOAT7, CFD, RAD51L3-RFFL, ARHGAP44, ARL2BPP7, WFDC13, RP11-666F17.2, ADCY6, MLEC, GNG10P1, MUC4, RP4-775C13.2

Transcription factor: FOXD2 (forkhead box D2)
